Organism: Candida albicans SC5314
Source: Gene Ontology annotations
Aspect: biological process
Evidence codes: IBA biological aspect of ancestor

Genes annotated directly (2):
- PDI1 (protein disulfide isomerase): involved in, IBA
- CAALFM_C504340WA (protein disulfide isomerase): involved in, IBA

Further genes annotated to more specific terms (29):
CAALFM_C403920WA, DOM34, CAALFM_C102440CA, CAALFM_C502390CA, ECS3, YBH3, YSY6, UBC7, DOA10, CAALFM_CR10810CA, CAALFM_C210850CA, CDC48, CAALFM_CR10020CA, IRE1, CAALFM_C704260WA, HRD1, CAALFM_C406740CA, RPT4, MNS1, CAALFM_C404090CA, SKI2, CAALFM_C304970CA, ECM29, OPI1, AUT7,
KAR2, MSI3, CAALFM_C305680WA, CAALFM_C101890CA

GO term: response to endoplasmic reticulum stress
Any process that results in a change in state or activity of a cell (in terms of movement, secretion, enzyme production, gene expression, etc.) as a result of a stress acting at the endoplasmic reticulum. ER stress usually results from the accumulation of unfolded or misfolded proteins in the ER lumen.
Identifier: GO:0034976
Synonyms: cellular response to endoplasmic reticulum stress; ER stress response; response to ER stress
Parent terms: is a cellular response to stress
Child terms with annotated genes: endoplasmic reticulum unfolded protein response (12); ERAD pathway (21); intrinsic apoptotic signaling pathway in response to endoplasmic reticulum stress (1)
